Curated Gene Ontology annotations of one organism
Evidence codes: ISS sequence or structural similarity

intracellular anatomical structure (cellular component, GO:0005622)
- PLIN2 (Perilipin): located in, ISS (part of muscle cell; part of semimembranosus muscle)

Organism: Sus scrofa affinis
